Organism: Gallus gallus
Source: Gene Ontology annotations
Aspect: biological process
Evidence codes: IEA electronic annotation

Genes annotated directly (3):
- SLC19A2 (solute carrier family 19 member 2): involved in, IEA
- SLC25A19 (solute carrier family 25 member 19): involved in, IEA
- TPK1 (thiamin pyrophosphokinase 1): involved in, IEA

GO term: thiamine diphosphate biosynthetic process
The chemical reactions and pathways resulting in the formation of thiamine diphosphate, a derivative of thiamine (vitamin B1) which acts as a coenzyme in a range of processes including the Krebs cycle.
Identifier: GO:0009229
Synonyms: thiamin diphosphate biosynthetic process; thiamin pyrophosphate biosynthesis; thiamin pyrophosphate biosynthetic process; thiamine diphosphate anabolism; thiamine diphosphate biosynthesis; thiamine diphosphate formation
Parent terms: is a thiamine diphosphate metabolic process; is a thiamine-containing compound biosynthetic process; is a organophosphate biosynthetic process
